Phenotype: esophagogastric junction metaplasia
Species: Mus musculus
Database: Mouse Genome Informatics, Mammalian Phenotype annotations of single-gene genotypes
Description: conversion of one differentiated cell type to another differentiated cell type at the terminal end of the esophagus and beginning of the stomach
Identifier: MP:0005494
Synonyms: G-E junction metaplasia
Parent terms: is a abnormal esophagus morphology; is a gastric metaplasia

Genes whose perturbation gives this phenotype (2):
- Thbs1 (thrombospondin 1): Thbs1<tm1Hyn>/Thbs1<tm1Hyn> PMID:9657149
- Trp63 (transformation related protein 63): Trp63<tm1Fmc>/Trp63<tm1Fmc> PMID:21703447
